Organism: Homo sapiens
Source: Harmonizome dataset HMDB Metabolites of Enzymes
Set type: metabolite
Association: protein-metabolite associations by manual literature curation
Measurement: association by literature curation

Genes (34):
- MGLL (monoglyceride lipase)
- PNLIP (pancreatic lipase)
- APOA1 (apolipoprotein A1)
- LIPA (lipase A, lysosomal acid type)
- CES1 (carboxylesterase 1)
- MOGAT2 (monoacylglycerol O-acyltransferase 2)
- LPL (lipoprotein lipase)
- CETP (cholesteryl ester transfer protein)
- APOC3 (apolipoprotein C3)
- CPT2 (carnitine palmitoyltransferase 2)
- CPT1A (carnitine palmitoyltransferase 1A)
- MOGAT1 (monoacylglycerol O-acyltransferase 1)
- DGAT1 (diacylglycerol O-acyltransferase 1)
- P4HB (prolyl 4-hydroxylase subunit beta)
- APOA5 (apolipoprotein A5)
- DGAT2 (diacylglycerol O-acyltransferase 2)
- PNLIPRP1 (pancreatic lipase related protein 1)
- LIPF (lipase F, gastric type)
- CEL (carboxyl ester lipase)
- MOGAT3 (monoacylglycerol O-acyltransferase 3)
- LIPC (lipase C, hepatic type)
- CPT1B (carnitine palmitoyltransferase 1B)
- PNPLA3 (patatin like domain 3, 1-acylglycerol-3-phosphate O-acyltransferase)
- PNPLA4 (patatin like domain 4, phospholipase and triacylglycerol lipase)
- CD36 (CD36 molecule (CD36 blood group))
- APOA4 (apolipoprotein A4)
- SLC27A1 (solute carrier family 27 member 1)
- PNLIPRP2 (pancreatic lipase related protein 2 (gene/pseudogene))
- APOE (apolipoprotein E)
- PLB1 (phospholipase B1)
- LIPG (lipase G, endothelial type)
- LIPE (lipase E, hormone sensitive type)
- MTTP (microsomal triglyceride transfer protein)
- APOB (apolipoprotein B)

Gene set: TG(24:0/20:4(8Z,11Z,14Z,17Z)/18:1(11Z))
Link: http://www.hmdb.ca/metabolites/HMDB47608
